Organism: Homo sapiens
Source: Enrichr library Jensen COMPARTMENTS
Set type: proteins located in a subcellular compartment
Resource: http://compartments.jensenlab.org/

Genes (91):
BCS1L, COX15, COX4I1, COX4I2, COX5A, COX5B, COX6A1, COX6A2, COX7A1, COX7A2, COX7A2L, COX7B, COX7B2, COX7C, COX8A, COX8C, COXFA4, COXFA4L2, COXFA4L3, CYC1, CYCS, FOXRED1, HIGD1A, HIGD2A, MT-CO1,
MT-CO2, MT-CO3, MT-CYB, MT-ND1, MT-ND2, MT-ND3, MT-ND4, MT-ND4L, MT-ND5, MT-ND6, NDUA7, NDUFA1, NDUFA10, NDUFA11, NDUFA12, NDUFA13, NDUFA2, NDUFA3, NDUFA5, NDUFA6, NDUFA7, NDUFA8, NDUFA9, NDUFAB1, NDUFAF1,
NDUFB1, NDUFB10, NDUFB11, NDUFB2, NDUFB3, NDUFB4, NDUFB5, NDUFB6, NDUFB7, NDUFB8, NDUFB9, NDUFC1, NDUFC2, NDUFC2-KCTD14, NDUFS2, NDUFS3, NDUFS4, NDUFS5, NDUFS6, NDUFS7, NDUFS8, NDUFV1, NDUFV2, NDUFV3, NNT,
OXA1L, PMPCB, SDHA, SDHB, SDHC, SDHD, SURF1, UQCR10, UQCR11, UQCRB, UQCRC1, UQCRC2, UQCRFS1, UQCRH, UQCRQ, WDR93

Gene list: Respiratory chain
